ZBTB37 (zinc finger and BTB domain containing 37)
Homo sapiens, ChEA3 tissue library, osteoblast

Content: genes co-expressed with the factor in samples of this tissue

Co-expressed genes (300):
SHPRH, CPLANE1, DMXL1, ACAP2, BLTP1, RALGAPA1, ZYG11B, SNX13, ZNF573, DST, RB1CC1, ATM, PHC3, ELK4, MKLN1, KMT2C, XRN1, JMY, KIF27, SPG11, HIPK3, FRS2, ZNF708, FMO5, TDRD3,
USP34, ZNF624, ZNF780B, ARHGAP12, VPS13D, VPS13B, ZNF652, TOGARAM1, SETX, INO80D, FBXO25, ZBTB44, BMPR1A, DENND4C, TBC1D5, FBXL4, ADGB, BRWD1, PTPN4, ZNF808, TRPM7, SMG1, ZNF91, ARHGEF12, ANKRD36,
N4BP2, BAZ2B, KANSL1L, WASHC4, TTBK2, WDFY3, ANGEL2, PIKFYVE, CENPC, JMJD1C, ATG2B, NHLRC2, HECTD1, TTC34, ZNF638, RIMKLBP2, LRBA, NCOA2, ERCC6L2, TCP11L2, ZBTB20, RAB11FIP1P1, MED13, SERAC1, MYO9A,
PLEKHM3, FER, RP11-484L7.2, PCM1, VPS13C, BRD10, RESF1, HMBOX1, TULP4, RBMS3, CARF, TEX35, ZSCAN23, ANKRD10, TBC1D12, PALS2, DDHD1, DOP1A, ZNF148, ZNF529, TRAPPC8, HERC1, WDR35, VPS50, SBF2,
RAP2A, TNKS, EPS15, ZBTB41, TBC1D32, ANKRD36C, ATL3, TMEM106B, RAB33B, UBN2, FAT4, VPS8, UBR2, ZNF33A, POFUT3, ZNF570, ZBED6, CEP162, TIGD1, USP9X, ZNF717, ATF2, MIER1, PRDM5, MACF1,
N4BP2L2, ARHGAP5, DNAJC13, AC000367.1, ZFYVE9, MIB1, TBL1XR1, ZC3H11A, PEX1, ZNF836, CYP46A1, LNPEP, MBD5, ANKRD36B, TTN, ZNF484, RASGEF1B, UBR5, ANKIB1, CREBRF, ICA1L, SETBP1, SLFN5, KIAA0825, SMAD4,
CLIP4, CEP350, ZNF417, SCYL3, LRIG2, ZNF264, ARIH1, PARGP1, ZBTB10, TECRL, GPC6, CCDC171, USP24, DSE, MPDZ, AC092881.1, ZNF280D, EXOC4, KIDINS220, RP11-1023L17.1, PTPRG, GCSAML, GAB1, ZZZ3, RNF169,
MAF, MAP3K2, EPC1, BIRC6, EFCAB6, ZNF436, GGNBP1, SOX4, ANKAR, KIAA1143, FGF14, STXBP5, FAM135A, UBE4A, BICC1, ZNF236, ELF2, ZSCAN31, SLC30A7, PTEN, EBF1, ANKRD44, NF1, ATAD2B, ZNF805,
TAOK1, MGA, ZNF780A, ZNF141, UTRN, APOL6, SNRK, RP11-317B17.4, WDR7, HSPE1P26, NBAS, RPS4XP5, RBM12B, NOTCH2, HECA, ZNF510, ZFX, ULK2, INPP5B, RO60, ZFYVE16, DYRK1A, DPY19L1P1, TRIM13, GDAP2,
APPBP2, HAPSTR1, KRABD2, KDM5A, PGBD2, PHACTR3, LRRC37A16P, DIS3L, ZNF621, KCTD18, ARHGAP32, USF3, ZNF776, ZNF623, DENND1B, ICE2, HSPD1P11, DYNC2H1, AHR, PHF3, ARID2, SMG1P1, IARS1, MLH3, KLHL11,
MINDY4, PDS5A, IRAK1BP1, ZNF737, INVS, ZNF615, METTL21EP, SEPSECS, KRIT1, ZNF441, FZD5, BTBD8, SHOC1, PPM1A, DENND2C, ZNF782, NR1D2, NRDE2, PCMTD1, CDC42BPA, VNN3P, CTNNB1, RP11-274B21.1, CCDC144BP, ZXDB,
TRIM33, TRIM2, SNX14, RUFY3, SKIC3, RC3H1, CH17-64J14.4, DENND4A, SP3, SLC4A10, AP000769.1, CFL1P1, ALMS1, ASH1L, POU2F1, CDK13, KLHL24, CHIC1, CLEC4E, TRPS1, SPIN1, MON2, MED13L, PCDHB11, ZNF81
